regulation of intracellular mRNA localization (GO:1904580)
Mus musculus, miEAA, GO Annotations indirect mature

microRNAs (35):
mmu-miR-466m-3p, mmu-miR-466l-5p, mmu-miR-466d-3p, mmu-miR-1943-5p, mmu-miR-1b-5p, mmu-miR-466k, mmu-miR-466p-5p, mmu-miR-883a-5p, mmu-miR-297b-3p, mmu-miR-466p-3p, mmu-miR-466c-3p, mmu-miR-3082-5p, mmu-miR-466e-5p, mmu-miR-511-3p, mmu-miR-1199-5p, mmu-miR-466i-5p, mmu-miR-876-5p, mmu-miR-466e-3p, mmu-miR-5125, mmu-miR-1198-5p, mmu-miR-466a-3p, mmu-miR-466d-5p, mmu-miR-466o-3p, mmu-miR-1187, mmu-miR-665-3p,
mmu-miR-467g, mmu-miR-1195, mmu-miR-5135, mmu-miR-466n-5p, mmu-miR-466a-5p, mmu-miR-3089-5p, mmu-miR-363-5p, mmu-miR-466b-3p, mmu-miR-184-3p, mmu-miR-139-5p
